Lateral reticular nucleus, parvicellular part
Mus musculus, Enrichr library Allen Brain Atlas

Set type: genes expressed above or below the brain average in a brain structure
Resource: http://www.brain-map.org/

Up-regulated or higher (301):
Aanat, Abca7, Abtb2, Acr, Acrbp, Adad2, Adamts2, Adamts3, Afp, Agps, Aif1l, Alms1, Amn, Ankrd27, Ankrd49, Aph1a, Apobec4, Arhgap4, Arl6ip6, Aste1, Bace2, Bbs7, Birc3, C10ORF128, C11ORF70,
C20ORF195, C21ORF91, C2ORF82, C3, C4ORF22, C5ar1, C5ORF47, C5ORF63, C9ORF173, CALML5, Capn13, Caskin2, Casp4, Cav1, Ccl28, Ccr6, Ccs, CCT8L2, Cd22, Cd79b, Cdkn2aip, Cdx2, Cdyl, Cga, Cgrrf1,
Chrna10, Chst9, Cmtm3, Cox11, Cox16, Cpvl, Creb3l3, Cxcl16, Dbp, Dck, Dennd2c, Dhrs7, Dkk4, Dlx2, Dmrt3, Dnajb8, Dnhd1, Dock8, Gpt, Dpm3, DYNLT1, Efcab7, Eif4enif1, Elovl3, Emg1,
Enpp6, Erbin, Evpl, Exosc1, Fam149b, Fam169a, Fam171a2, Fars2, Fbxl9, Fbxo24, Fez2, Fgf21, Fgfr4, Foxi3, Foxl1, Garin2, Gbx2, Ggn, Ghrl, Gls, Gmds, Gnat1, Golga4, Golt1a, Gpatch2,
Gpr108, Gpr157, Gpr183, Gpr20, Gpr84, Gpr87, Gpx7, Grin3b, Gsc, Gstm4, Hand1, Hars1, Hcrtr2, Hibch, Hjv, Hmx1, Hoxc10, Hoxc6, Hrh1, Hspb2, Htr7, Ikzf1, Il12rb1, Il15ra, Il17f,
Il17rb, Il17rc, Il1b, Immp2l, Ints9, Irf6, Isg15, Jarid2, Kcnj8, Kctd19, Khk, KIAA1919, Klhl21, Klhl24, Klrg2, Kpna7, Krt13, Krt28, Krt73, Krt81, Lama3, Lap3, Ldlrap1, Letmd1, Lias,
Lin28a, Lmo1, Lox, Lrp2, Lrriq3, Lsm6, Lum, MAGEA11, Mageb16, Mall, Mat1a, Mettl14, Cblif, Mmp3, Mos, Mov10l1, Mrpl12, Mrpl33, Mrps11, Mrps2, Ms4a13, MS4A6A, Msc, Msto1, Mybl2,
Myh13, Myo1a, Mypn, Nat9, Nbeal2, Ncoa4, Ndst4, Nemp1, Neu2, Nfe2l2, Nkd1, Npb, Nr2f6, Nudcd2, Nup43, Nutf2, Or10v1, Or13g1, Or1b1, Or4c3, Or51a7, Or51b6, Ostf1, Pank2, Paqr3,
Pard6g, Pcdhb2, Pcdhb3, Pdilt, Peli2, Pex14, Pik3cg, Pinx1, Pkd1l3, Pkp4, Pla2g12a, Plcd4, Pnck, Polm, Popdc3, Prelid2, Prss41, Pstpip1, Pter, Ptger4, Pycr3, Rarres1, Reep4, Reep6, Rftn1,
Rhebl1, Rnf213, Rp1, Rps19bp1, Rwdd2b, Rwdd4a, Ryk, Samd3, Sardh, Scamp2, Sema4a, Setbp1, Sgcg, Sgo1, Sh3tc1, Shh, SI, Sit1, Slc10a1, Slc10a5, Slc12a8, Slc16a6, Slc18a1, Slc24a1, Slc2a8,
Slc36a4, Slc44a3, Slc4a2, Slc6a14, Smpx, Xdh, Sowahd, Sox5, Sox9, Spata9, Srebf1, Srpra, Sstr5, St6galnac4, Stambpl1, Taf1d, Tas1r3, TAS2R16, Tasp1, Tbc1d2, Tbx15, Tcirg1, Tgm4, Tiprl, Tmcc3,
Tmem140, Tmem37, Tmem54, Tmprss5, Tnfrsf13c, Tnni1, Tnni3, Trex2, Trim28, Trpm5, Txlng, Ubtd1, Ugt3a1, Uhrf2, Usp51, Vamp5, Vangl2, Vil1, Wdr31, Zfand5, Zfp474, Zfp511, Zfp691, Zmat1, ZNF362,
ZNF559-ZNF177

Down-regulated or lower (300):
Acox1, Adamts9, Adarb2, Adnp2, Ak1, Aldh6a1, Ankk1, Antxr1, Ap1g1, Api5, Apip, Aplp2, Apob, Arfgap2, Arhgap44, Arhgef6, Arid4a, Arih2, Arl2bp, Arl6ip5, Armc10, Atp1b2, Atp6v0a2, Atp6v1b2, Atp6v1f,
Atp8b2, Atpsckmt, Banf1, Banf2, Barhl2, Bex1, Bex4, Bloc1s2, Bmpr2, C14ORF119, C19ORF44, C19ORF66, C1ORF174, C20ORF27, C6ORF222, C9ORF152, Cabin1, Cabyr, Camsap2, Canx, Casp7, Cbll1, Cby1, Ccdc117, Ccdc28a,
Ccn5, Cd207, Cdk17, Cep170, Cert1, Cilk1, Ckb, Clic1, Clp1, Cnpy4, Cog8, Cox6b1, Cpsf7, Csde1, Ctbp1, Ctns, Ctsf, Ctsg, Cuedc1, Cyc1, Dct, Dctn1, Dctn3, Dctn4, Disp2,
Dnajc18, Dnm1, Dnmbp, Dram1, Drap1, Dtx1, Dvl1, Dynlt3, Dynlt5, Eapp, Eif2ak2, Eif2b1, Eif3l, Entpd5, Eogt, Epha6, Epha8, Ephb2, Eps15, Ercc1, Ereg, F13b, F8, Fah, Fam174a,
Fam47c, Farp2, Fbxl5, Fcf1, Fermt2, Fgf14, Frmd4a, Fscn1, Fshr, Fuca1, Fxr2, Fxyd7, Gart, Gas2l1, Gfra3, Gigyf2, Gjb2, Gli3, Glmn, Gpr37, Grip1, Grm7, Gstp1, Hif3a, Hnrnpk,
Hsp90aa1, Hsp90b1, Hus1, Ifnar1, Ifnk, Ift38, Igf2r, Il1rapl1, Ilk, Ireb2, Itpr1, Katnal1, Kdm4b, Kdm6b, KIAA1467, Kif22, Klhdc4, Klrg1, Krabd3, Kremen1, Kynu, Lbr, Mast3, Mcfd2, Mcrip1,
Mdh1, Mdm4, Mettl8, Mfrp, Mpv17l2, Mrgprd, Mrpl43, Mthfr, Ncdn, Ncoa3, Ndel1, Ndrg3, Ndufs3, Nell2, Neurl4, Ngrn, Nkain4, Nlgn2, Nlrp3, Nme7, Nos3, Notch4, Npr2, Nr2c2, Nr3c2,
Nrarp, Nudcd1, Or10w1, Or51i2, Otc, Ovgp1, Pabpn1l, Patz1, Pdcd4, Pdp2, Pex16, Pglyrp1, Pigc, Pisd, Pmm2, Pmvk, Pnliprp2, Pnma5, Polb, Ppargc1a, Ppp2r3a, Prokr1, Prrc2a, Prss33, Prss57,
Psmc3ip, Ptbp1, Ptdss1, Rab3gap2, Ranbp1, Ranbp10, Rangap1, Rbbp7, Rbm18, Rbm34, Rdh10, Rdh5, Reep5, Rgl1, Ring1, Ripk3, Rnase12, Rnf215, Rnh1, Rpgr, Rpl31, Rpl4, Rplp0, Rtl6, Samd5,
Scin, Scn7a, Sec14l3, Sema3g, Sema4c, Senp2, Setd5, Setdb1, Sap130, Sgms1, Sh2b1, Sh3kbp1, Skap2, Slain1, Slc15a1, Slc15a3, Slc30a1, Slc35a1, Slitrk3, Slurp1, Smap2, Smg7, Snap47, Soat1, Sorl1,
Sos1, Spata2, Spopl, Spryd3, Srp68, Ssna1, St6gal1, Stk38, Stx5a, Sun1, Syn1, Syngr2, Syngr3, T, Tcerg1, Thap4, Thrap3, Thsd1, Tigd2, Tmed10, Tmem108, Tmem175, Tmem201, Tpd52l1, Treml2,
Trmt2a, Tspoap1, Tssc4, Ttc7, Tubgcp3, Uap1l1, Ucn3, Ugt2b5, Vdac1, Vps26b, Vrk1, Wbp1, Wfdc1, Wiz, Wnt8a, Xcl1, Xylt2, Ywhae, Zfp207, Zfp239, Zfp664, Zfp667, Zfyve16, Zmynd8, ZNF717
